Organism: Homo sapiens
Source: GTRD 20.06 (part 1 of 5)
Method: at least one ChIP-seq meta-cluster of the factor in the promoter, -1000 to +100 bp from the transcription start site

Bound genes (12635):
AFMID, ENSG00000276718, MRPL28, BKGD, C1orf53, EIF3A, RPL30, CCND2, MSX1, LRPAP1, DGCR8, EGR1, ZNF460, AC122694.1, SETDB2, NRN1, MIPEPP3, CD68, AC068389.2, ENSG00000267191, DCAF8, BCDIN3D-AS1, FRMD4B, NECTIN2, AC008687.3,
ARMCX2, SLC6A6, EP300, VAMP7, PLEKHA5, FASTKD4, CFAP418-AS1, FHIP2B, ITGB3BP, BHLHE41, FSD2, SPEF2, ZNF33B, CDC37, AP001267.2, ENSG00000249774, HERPUD2-AS1, DESI2, KCTD7, SBDS, SDHAF4, TTC39A, MYOM1, ZFAND2A-DT, AL645608.8,
LINC02345, LOC101929566, SLC13A5, USP48, NBPF26, H3C1, SLC35A3, ENSG00000249262, CBFA2T2, ALDH1A2, ENSG00000225969, GNPAT, GPC1, FAM193A, GDI1, AL031432.3, CA11, XYLB, TOGARAM1, ISOC2, MIR196A1, CHST3, SYNJ2, ASB2, B4GALT6,
KCTD5, HUS1, TUBB2A, NRF1, H2AC25, MYL6, FIS1, FLRT3, PCBP4, DNAAF4-CCPG1, CHPT1, UTP20, MTMR9LP, RNF139, LILRB1, CD101-AS1, MGME1, CAMSAP1, GHET1, H2BC11, RARS2, AL034428.1, SLC5A3, STPG1, NR1H2,
SERPINI1, MAP2K6, LGALS8-AS1, AKAP9, RAB3GAP1, CCNYL1, SPESP1, RERE, SCNN1G, MIR6720, ENSG00000267750, BCAS3, MIR301A, AL133396.2, RPRD1A, MIR3166, KIF9, LINC01956, FAM199X, PLCG1-AS1, GNB5, NRXN1-DT, LINC02541, ARVCF, MIR4425,
GLA, CASKIN2, SRP9, ENSG00000273341, HOXA6, LOC124902280, AP2A2, ATG14, LRP10, TTC24, PINX1, UXS1, ERBB3, AL138831.1, ATL1, DENND5B-AS1, TRMT10C, CUTC, SMIM12, LINC02454, ENSG00000267348, ENSG00000224358, TBPL1, GNL3L, HSCB,
REV1, KIF20A, C9orf85, ELMOD3, AL449266.1, AP000769.2, KATNBL1, LPXN, USP22, RTF2, TXNDC15, ACD, ZNHIT1, ENSG00000274605, MRPL3, UGT3A2, ARHGEF38, SETD1A, LRRC37A5P, FURIN, THTPA, SNX11, RPL8, PCNP, STAT1,
SNORD12C, ENSG00000264545, KLK10, ENTREP3, MAPKAPK3, PROS1, THAP9-AS1, RUBCN, VPS36, SSH1, ENSG00000196085, ALDH3A1, LRRC25, CLDN4, SEPTIN7, LRATD1, ZNF227, SLC23A2, DRAM2, MIR4519, CACHD1, MELTF-AS1, PSMB3, ENSG00000236008, RHOC,
TPT1, ENSG00000186184, POGK, PLXNB1, RPL23A, MKRN1, OTOF, DYNLRB2, ENSG00000173366, AC104662.2, LGI4, FKTN, F13A1, FYRD1, HLCS, MXRA8, ENSG00000274491, MCOLN1, ANKRD36B, AC018521.2, TRIM11, MOB3A, DUSP12, PLCB3, HIPK1,
RSPH4A, SCPEP1, AC005393.1, PKD2, PANX1, VPS8, DLG5, SLC71A1, EYA3, SLC22A11, SSH3, SLC39A9, FSCN1, LOC101927557, ACLY, NDUFA12, COMMD2, PPFIBP1, AL358933.1, ITGA7, TRIM25, MED18, CTNNA3, H2AC11, ATP5F1D,
INTS1, GANAB, Z93241.1, ACADM, AC012306.2, D2HGDH, LINC01494, NBPF9, AL049775.3, ZMAT5, BAIAP2-DT, KDM8, CCNP, LOC105370532, RBM14, PREX2, SNHG32, FGF1, RFX1, RORB, ENSG00000273734, CGGBP1, AARSD1, GFM1, PRRC2A,
METTL14-DT, KDM3B, RPL18A, ANKRD37, ENSG00000176933, SLC60A1, ABHD11, TXNIP, HOGA1, STT3A, CCDC157, IRGQ, AC010735.2, CCDC134, GCLC, FAM227B, ENSG00000216775, MIR6090, ENSG00000235280, AC002310.4, KRT10, STEAP1, DDX17, GRSF1, ENSG00000258636,
COPS2, CCDC57, SUGP1, FAM241A, ARID4B, LINC00323, AC093249.2, PUM2, TASOR, PPIE, Z93930.2, MRPS33, SGCE, FBXO38, SMAP1, BUD13, SNHG1, ELP6, DIPK2A, ECSIT, USP9X, BCKDHA, TMEM208, LPGAT1, RBP5,
SECISBP2L, LOC124903667, ATG4B, MARK3, AC106739.1, HMG20A, MAGED2, MINK1, ATP5PO, DYRK1B, ZNF786, LNP1, ZBED3, ZNF391, ENSG00000272921, TNS2, AC092807.3, ENSG00000272916, ENSG00000223908, ENSG00000236021, MATCAP2, C8orf33, NAPA, AL162595.2, CASP3,
RIC3-DT, IGF2BP1, ATP6V1G2-DDX39B, GPRC5B, WDR93, ACTR10, PPM1G, NRSN2-AS1, PTRH2, LAMTOR3, CIDEB, GNL1, CUL4A, CYB561D1, LOC105371430, ARF4, EPM2AIP1, TSEN15, DHTKD1, CAMK2B, AP003419.2, ZSCAN9, ZNF20, ENSG00000248275, BICD2,
ZNF703, LINC00862, PHF19, MRPS9, PITRM1, EXD2, LRPPRC, PMVK, MAPK10, ENSG00000277072, MAPK8, RIC3, TTC21A, CRYBB2P1, SYT17, ENSG00000278922, SNHG5, RNVU1-15, GMEB1, ZNF281, PIN1, ZCCHC14, ZNF670-ZNF695, DYNLT2, RNF181,
DLGAP4-AS1, FLJ38576, ENSG00000279035, PYGM, ALG5, LOC124906892, PDGFA, DNAJC21, GRB2, DHODH, GNA11, PITPNM1, KIF13A, ACAA2, EFHD1, ZNF30, TP53BP2, NEK6, NEURL4, ENSG00000270673, HOMER3, USP8, RASSF8-AS1, SNX10, SUMO1,
UCP2, DNAH2, ARHGEF25, NDC80, CCKBR, ZNF789, NCBP3, CORO1A, PPP1CC, BMAL1, RAC3, ENSG00000257953, NCBP2, ENSG00000272269, DPY19L1, GORASP2, CUEDC1, LMTK3, COL4A1, NR2E3, YKT6, HAT1, DUSP4, ARMC1, RRP8,
PRRC1, STK17B, ZNF354A, ANGEL1, CAMLG, DUSP15, SCFD1, AC010761.2, AL121885.3, LOC100130612, CDC26, NABP2, STARD3, PGAP3, RN7SL346P, RIPK1, ENSG00000272205, SLC67A1, REEP5, AK8, ZNF652, ALG2, SENP1, ILKAP, RNF34,
PDCD5, TNFRSF14, PSMD4, GFUS, ACO1, AP3B1, LOC105376060, SKP1, IRX3, THAP11, C6orf58, SPPL3, GDF15, TSSK6, SPPL2A, DEDD, NOL10, LOH12CR2, FADD, MAT2A, AC135048.3, LINC00602, WDR54, ENSG00000206828, MSL3P1,
STRADB, DHX9, ENSG00000258790, ADCY7, RAD23B, MAPK14, SLC25A36, DENND4C, TMEM120B, ZNF410, ADGRE5, FAT3, ENSG00000248587, HPCAL1, HEXD, AC074286.1, LINS1, ADRA1D, MXD3, PER3, ENSG00000186301, DIAPH1, DOK1, NAMPT-AS1, ANKRD17,
BIK, ENSG00000245112, SLC25A21, NUF2, ENSG00000223396, AC104794.2, GOLGA5, TTLL7, RCAN3, REL, MIR22HG, ARMCX5-GPRASP2, DSEL-AS1, MRO, IRAK4, ARFGEF2, MMRN2, ADA, RAB20, AC137630.3, INSIG2, ENSG00000229388, ATP6V0E1, CDC25A, PKIB,
HAUS2, AL161937.1, AP003119.1, P2RX5, RNU6-287P, NDUFA10, EMC4, ATOSB, ARSJ, UGP2, CHD2, REEP4, NAA50, RIOK2, SHTN1, CEP57, WWP1, FLVCR2-AS1, FGF5, LRRC47, DMKN, RPS16, SLC16A5, ZNF682, ZC3H18,
ORC5, TRMT1L, FBN2, KAZALD1, VGLL4, PAK1, YTHDF1, CST2, ENSG00000185168, CUX1, RPAP1, INTS13, KLHL3, CREB1, PPP2R2B, CAPN8, AC092720.1, CYP2B6, KCNAB2, LOC101929488, ENSG00000200084, DONSON, TMEM62, DYNLRB1, MSI2,
PAM, LKAAEAR1, ENPP2, RBM12B-DT, PIP4P1, UBE2D3, COPE, HNRNPUL2, ELAPOR1, ENSG00000216621, PTRH1, PRICKLE2-AS3, GGCX, CFAP68, ENSG00000262481, CD44, CHD3, DUSP1, AAMP, TECR, RIMS2, ZNF462, SLC16A10, ENSG00000234193, ZNF528-AS1,
WDR53, ENSG00000270344, AC093010.2, SASS6, GK, HSPA5-DT, PSMC2, SLC11A2, KCNK3, TMEM82, RCOR2, EDC4, AL033528.2, RTL5, RNU4ATAC, SEZ6, LINC00687, IGLV1-47, CLCN6, RBM26-AS1, LDB2, UGGT2, SETD5, KLF2, NUP133,
SH3TC1, GTF2F1, DHH-AS1, PITPNM3, DAPK3, TRIM9, ZC3HC1, RAI1, RIMKLB, UIMC1, SGF29, KIF26B, KCTD4, ATAD2B, PAWRP1, SACK1E, AP001619.1, CISD2, HCG9, NDEL1, FITM2, GPR37, MYH9, RABGAP1L-DT, ORMDL3,
RAB11FIP5, FBXL13, ENSG00000256950, LINC01843, MUC1, ZNF524, AC090791.1, MRPL44, AC068580.1, SNX27, ENSG00000240875, RRS1-DT, ADAMTSL4, CSNK2A2, ENSG00000225880, MINDY1, ZNF800, ZNF341, TMEM9, TUBA4B, RAB3GAP2, CYB561, RTL8C, ENSG00000277602, GPR176-DT,
ENSG00000267642, KLF13, RN7SL116P, PAQR4, ANKRD13C-DT, IRF9, LGALS12, ATP13A4, RAP2B, PMF1, GET1, BNIP3L, ITGAE, WDR82, WDR20, FRS3, ENSG00000267299, ARHGEF26, ENSG00000250770, ZNF892, COG7, SNORD13, ST3GAL6, PHOSPHO1, SCG3,
GIHCG, ENSG00000267475, ZNF552, STX5, TACC1, MMACHC, EHBP1L1, AL160408.4, CNPY4, WWC3, CLCC1, SECISBP2, ZRANB2-DT, MITD1, AC044839.2, AL513314.1, CCDC102B, NME1, AC016257.1, RPL31, TIMM17B, PARVG, PRUNE2, TRIM15, CHRM1-AS1,
RPL18, NEMF, POFUT1, MLEC, SNORD25, AC126696.1, SSH2, AL136301.1, H4C2, ENSG00000224505, DIAPH3, TSPAN5, COPS8, SLCO3A1, AL513211.1, PRKAR1B, PPP1R11, MRPS34, BRMS1, BDH1, TRBV20-1, GALT, AC245052.1, TMEM11-DT, PRM3,
ATP6V1C1, ABHD12, DSTN, LMO3, CMTM8, TSC22D1-AS1, UQCC1, RBM14-RBM4, CSRP3, TRD-AS1, RNU6-951P, ENSG00000279901, ZNF226, HPDL, AC073896.4, ZSWIM7, ADAMTS13, C9orf72, THOC5, CISD3, DSE, ZC3H8, PLAT, RB1CC1, SGK1,
SLC39A3, PDCL3, SIRT1, ALS2CL, TGIF2, RNF115, PMPCA, RPLP0, UBE2K, FNTB, PROSER1, ENSG00000203761, AC244100.4, LONP2, SEC61G, ASIC3, RBM34, TSPAN18, AP4B1, SMCO4, KLHL28, BTBD9, KCNIP4, USP20, GAB1,
SH3BGRL2, HYAL1, ENSG00000283189, TBCB, AC105137.2, NEU1, SLC2A4, NEMP2, ALMS1, FTO, PRR14L, RNF114, AC018653.1, RSF1, CRACD, JUND, ENSG00000279692, FNTA, RBM12B, UBE4A, MND1, TRUB1, RPL35, ANK3, LTBP1,
OLA1, PUM1, PPP1R12C, DNMBP, IVD, CSNK1G2, TEAD2, TGFBR2, MIMS1, SIX4, RTCB, DISP1, PIK3R5, CFAP410, PLEKHA4, ZNF219, HR, RNU4-2, POLR2M, PRELID3B, MRPL41, RIMS1, SF3B6, NTN4, SLC9A7P1,
WDR81, ENSG00000253552, BRD8, SNORA16A, INTS9, SFT2D3, ATF7IP, LINC01300, ABCB8, ENSG00000229947, PRRT1, ENSG00000244559, IGLV9-49, ALK, ZNF146, MKI67, ADGRV1, PSMB4, WASHC2C, LRIF1, CRYBG1, ANKRD23, SLC39A6, ENSG00000223768, ENSG00000271200,
TROAP, AC008522.1, CDR2L, NPPB, SURF2, IGSF9B, ANKRD40, NEUROD4, PRMT7, ENSG00000271040, ENSG00000237301, PTPRA, ELOA, MIA3, CHN1, DUSP11, PLGRKT, SENP5, MIR141, SHARPIN, USP2, PIDD1, SCARNA2, COA3, AQP5-AS1,
URB2, ENSG00000272724, KMT2B, AHSA2P, LINC01128, TSR2, HOXA3, ARTN, RAD9B, VSTM2A, OAS3, KYAT1, AC025252.1, INTS14, AC008063.2, RUNDC1, ADARB2, TUBB3, ZFAND6, CHIT1, STXBP2, COPS4, AC000035.1, POLG2, EIF2B2,
DUSP7, MEAF6, ARHGAP12, ZSWIM2, DOT1L, SINHCAF, EEF2K, ADAMTS9, ATG16L1, AC108134.2, RUSC1, SELENOH, ENSG00000279430, DHX58, UBC, AC005342.1, ETV5, PPIC, MTA3, AC084809.1, ENSG00000215790, TRGV1, CDC25C, SAPCD2, TRMT6,
VIL1, CFAP61, TPGS1, ENSG00000248121, ATP2A3, AC010319.5, URM1, SEC61A2, LINC02843, LOC124901582, GID4, MACROD1, MIGA1, PPP1CB, SLC2A9, TCF3, LRMDA, STOML1, IPO7, DHX8, ANKHD1-EIF4EBP3, GSX2, PLPP1, ENSG00000274259, NAGPA,
FOXN2, CDKAL1, AC005908.2, STMN3, LGALS3BP, ENSG00000267827, DAAM1, TLCD3B, METTL26, AC003991.1, SDAD1P1, CBLL1, SNAP25-AS1, MDP1, RHBDD3, AL353708.3, KAT6A, TUBA3FP, FOXF1, MCTS1, FBXO34, NOXO1, PTGES2, PHF14, SLC49A4,
SPOCK1, WDR83, SF1, TRABD2B, CDKN2C, ARHGEF7, AURKB, DNAJB11, UBR4, BACE2, GAD2, MIDEAS-AS1, PPP5D1P, CRADD, DENND2C, INSR, KLHL9, TRCR1, AL591222.1, MPI, ENSG00000188365, RPRD1B, RNU6-8, GGPS1, SNHG21,
CARHSP1, MIR3678, SPIN1, RPL13P5, KCNK10, PLEKHJ1, CA4, SPACA6, GRK3, RTTN, USP37, ENSG00000260870, NIPSNAP1, MDM2, MC3R, NME2, HRCT1, MAF1, NXT1, ENSG00000266989, POMT2, TBC1D9B, ASAH1, CPAP, PNPLA6,
AP4M1, FAM81A, PRDM9, ENSG00000255663, LINC01973, AC129492.2, C1orf167, ENSG00000214908, CCDC127, LIG4, HBS1L, DNAI4, RAB4A-AS1, SQLE-DT, PTPN11, NAA40, DGKB, RPS21-DT, AL645608.7, PEBP4, SKA2, GPR88, ID1, EPHA6, MAU2,
CHIC1, TXLNA, ENSG00000116957, MIR4518, LOC124904642, LINC00620, DDX55, ZNF23, AIPL1, PELI1, AL358472.4, ZNF649-AS1, TRA2B, ZSCAN5A, GFER, CD6, TMEM150A, PATJ, TRAPPC2B, FOXH1, MIR7845, CRYBG2, AC004895.1, SALL1, ANKRD11,
AC013565.3, EGLN2, RPS2, RN7SL63P, ENSG00000279083, PEX16, EXTL3, CTH, ENSG00000280040, CA2, ENSG00000268193, AAMDC, STXBP4, ENSG00000262879, SSX2IP, EIF2B1, PABIR2, PIGZ, CRTC2, RPL26L1, ENSG00000275693, ENSG00000253603, C2orf76, MTCH1, FRMD5,
ENSG00000262651, BUD13-DT, RN7SL382P, MKRN2, SPHK2, ZNF252P-AS1, SUV39H2, CLCN3, AL021578.1, ENSG00000235032, ENC1, WDR55, AGBL5, HACD3, KRT18, COLGALT1, ZFP37, EHD1, PPT2, EFR3B, PTGES, PBX1, ENSG00000259953, RREB1, SLC38A7,
ILF2, HYCC1, ACAD10, C10orf143, MB, FOXJ3, ZNF426-DT, IMPA2, UFC1, Z82214.1, YAF2, ENSG00000226942, BCAS4, RPUSD1, BEX1, TMEM68, MIR5188, EIPR1, VPS51, NWD1, PCNT, QDPR, E2F5, GTF2B, GTF2A2,
NSA2, DTWD2, MRPL10, MTERF4, ENSG00000235647, DDR2, ENSG00000167774, AC083880.1, FAM222B, TMBIM6, CFAP119, CATSPERD, PLCD1, SKOR2, QSER1, CLN3, RNF44, ACBD3, TSC22D3, ENSG00000260714, CACNA2D4, CD55, ENSG00000255104, RPP25L, BAZ1B,
SNORD84, CNTLN, LNCMB2, AEN, AC001226.1, ENSG00000256837, MIR194-2HG, VSTM5, PARD6B, ENSG00000245958, PHLPP1, CDH26, IARS1, PLCE1, SENP7, USP34-DT, QTMAN, PDE6D, CDKL4, ABCG1, POLM, FSD1L, MAP3K14, AC008758.2, ENSG00000249744,
FMC1-LUC7L2, CRACR2B, TYW5, CIP2A, OSBPL8, RPL34-DT, RPL32, SLC4A8, TMED1, ENSG00000258754, RNU6ATAC32P, HMGB2, ENSG00000227671, PIP5K1A, RAD1, BOK, HDAC4, ENSG00000265451, NXNL2, EBF2, ZFAND1, MMRN1, ZNF827, AC127496.5, DLG2,
DDX59, PISD, OSBPL9, GNGT2, AL355607.1, HSPB2-C11orf52, SAMM50, GTPBP1, ARSD-AS1, ENSG00000283201, LTBP3, TINF2, BORCS7, SAAL1, AGBL3, PNCK, HEMK2, CFAP52, COLGALT2, LHX6, KANK1, LINC02356, NDUFAF1, LOC105370792, GGA1,
COL4A5, STAG3, KNOP1, RAPGEF1, TBC1D14, ATXN7L3, APP, B9D1, CHD4, LOC101927572, HAGH, ENSG00000252139, LIPT2, MAEL, NBPF19, URI1, PIGH, SLC33A2, NAGLU, MIS12, AGAP3, LHX4, MIR4733, PTPN12, STX6,
NNT, RNF213-AS1, WDHD1, RNA5SP240, C5AR1, VAT1L, PHF20, TAF5, ABCC5, CEP55, ARAP3, PPP1R14B, IFT56, FAAP20, EPB41L4A, AKAP8, BCL11A, PLSCR4, TCF12, ENSG00000256966, EDC3, C15orf61, WEE1, PPIG, ENSG00000255254,
LEPROT, C1orf52, PPIL4, ZHX1-C8orf76, RASA1, POLB, ENSG00000111780, ARMC9, PELI3, MROH6, NOCT, HLF, LINC01585, ENSG00000233975, SMIM15, FANCM, MC1R, HEMK1, IDH1, ENSG00000251186, COMMD1, ENSG00000259595, ZNF337, TMEM248, ENSG00000280440,
LMNB1, SSBP3, KHK, MT-TP, CDAN1, INPP4A, EIF5A, ENSG00000245904, ENSG00000235021, ARMC7, ANKRD63, PIP5K1C, CHGB, KIZ, ENSG00000224647, RBBP5, FANCD2, LINC01664, ENSG00000255966, HS3ST3B1, LARP6, SCTR-AS1, TTC19, ENSG00000247317, SLC25A5,
ARHGAP1, VAC14, PIWIL1, SCAP, FLJ30679, MKKS, CP, ASPHD2, SLC4A8-AS1, ZNF148, NECAP2, CHMP7, RPF1, RNU6-92P, NRK, PSME2, TMEM198, KIAA0825, GPRC5A, CSE1L-DT, PSMD14-DT, ZNF235, ZBED3-AS1, HOXB13, PSMC5,
RPL15, CT62, BICRA-AS2, HNRNPA2B1, PDIA4, EZR-AS1, LTB4R2, ZFP91P1, LMNTD2, MIR193BHG, ROCK2, LINC01101, DMAP1, ENSG00000236519, RBPMS, KNTC1, TNFAIP3, MYL6B, ENSG00000280426, AL163953.1, ENSG00000274874, ICA1L, GOLT1B, PRKACA, NMT2,
RIC8B, HABP4, TLCD1, LINC03034, FAIM, ENSG00000225413, PSMG3, ENSG00000266913, STIM2-AS1, PMEL, BMF, LINC02434, USP11, MCF2L, ENSG00000258531, RPS6KB2, ENSG00000230385, EDRF1-DT, PPM1K, CIMIP2C, FANCE, AL669970.2, MIR574, GPRC5C, SMG7,
TBX3, IL31RA, PCNAP4, VPS13B-DT, RGPD8, CASC9, TAF5L, CDK4, AC104393.1, ENSG00000263212, RMP24, RIT1, ENSG00000279422, HTRA1, VPS11, EN1, CCAR1, RPS6KC1, NT5DC1, KATNAL2, LOC101927259, THBS4, ENSG00000279140, AC013726.1, SLC35A2,
IDI1, P4HA2, CTDSP1, C19orf38, SPECC1L-ADORA2A, ZNF799, ENSG00000270024, KDM5B, RAB13, SLC10A4, FAM178B, C14orf39, PPFIA1, PCID2, ENSG00000269019, SPTY2D1, USE1, ZFHX3-AS1, STEEP1, TRAPPC6A, PAK4, LINC01117, RN7SKP175, ESYT2, FOS,
LDHB, MIEN1, MCRIP2, PTGES2-DT, MPZL3, BZW1-AS1, MIR584, DDX19A-DT, GTF2H4, ENSG00000223797, CH25H, NPTX2, AC016738.1, PNMA2, PPP1R16A, NELFE, ATP8B1-AS1, MIR4512, YAE1-DT, HP1BP3, LINC03015, LOC124902453, POLK, PXT1, TM6SF1,
CNOT1, HLTF-AS1, ATP1A1-AS1, ZNF416, NAA20, BAX, NEXN, HILPDA, SNORD45C, FBXL9P, SNORD42B, ERCC6L, AC016876.3, RFC1, OXSM, MAP2K2, ZSCAN5A-AS1, MT-RNR1, C11orf58, LOC101928053, BLACAT1, RPL24, HYKK, ZNF280D, ENSG00000215154,
TBC1D13, BTG1, SNRPD1, LINC02324, LCMT1, MAN2A2, ENSG00000275069, CASC2, HSPA5, CLP1, PDE4B, OCEL1, SLC1A3, HGH1, RBM45, TMEM115, PSTK, CAPNS1, ANKRD2, DNAAF11, ATP6AP1-DT, CCDC159, TTC28-AS1, TFDP1, PNPLA8,
THAP1, ZNF276-AS1, PKIG, NCBP2L, BAP1, PPP6R1, PKMP3, LGI2, RPS23P9, TMED7, EIF1B, NFKB2, CHMP4B, MEF2A, ENSG00000225386, USP32, TNKS, RASSF1, HNRNPH1, SLC30A6, STAG1-DT, MAPKAPK5, LAMA5, RAB10, TSPAN19,
C12orf57, ERRFI1, ANKRD11-AS2, DGKA, CELF1, AMD1, CCDC39-AS1, OXCT1, NES, TM9SF2, LOC124905092, TMA16, SAFB, CFAP251, MIR1470, PSORS1C2, APOLD1, NDUFB3, G6PC3, FOXP4, H1-2, ENSG00000229647, NSUN5, FSAF1, RPL32P3,
BCL2L2, NFKBIZ, FRMPD4, SNORA26, CFAP418, DTX4, TSPAN1, PHIP, SLC30A6-DT, MIER3, GATA2, RGS17, CALR, KCNIP2-AS1, ENSG00000259474, POLR3K, ZNF646, FTSJ1, TMEM126B, ARHGEF39, ZNF26, UBE2V1P4, DNAJC8, PDIA5, AC006213.2,
AC069185.1, ALG10, MCTP1, ZNF341-AS1, RPGR, SH3BP1, LINC01143, RNU5E-6P, FOXJ2, MYO3A, UFSP2, SH3TC2, ONECUT2, NRXN1, POFUT3, CDC20, DGAT1, NBDY, C4orf36, KDM5A, VSNL1, CDKL1, WDR4, ANKRD6, CTNND1,
MYG1, MED20, TIPIN, GOLGA4, TMEM41B, NACC2, RCAN2, RITA1, JMJD4, AK3, ATP6V1A, SOWAHC, ATP1B1, PLEKHG4, BCLAF1, ENSG00000250222, SPG11, CAPRIN2, KDELR2, LZIC, RPL32P27, COPS5, ZNF688, SGMS1, RNF139-DT,
ZNF830, QRICH1, HEXIM2-AS2, NCEH1, MOK, PER1, SLC25A23, PIK3R2, SULT2B1, MPND, NCKAP5L, RAB4A, UQCR11, BORCS8, RBCK1, CCDC28A-AS1, ENSG00000220412, TDRD3, SLC36A3, GJB5, UCHL5, PPP2R2D, GRM2, ENKUR, IFI30,
MTX3, ZNF3, CSF1, MEPCE, HMGB1, CDC25B, ENSG00000151327, ENSG00000225978, NBEAL2, ENSG00000234076, SORD, CSTF2T, TPM3, TRMT5, PDK1, FBXO10, EYA1, ZNF19, PLA2G4C, AGTPBP1, ENSG00000244560, JOSD1, RNU1-8P, TDG, EWSR1,
LINC01849, RGS10, PDPN, AMDHD1, ENSG00000272969, SRCAP, NFIB, CBFB, RAVER2, LOC101928924, CCT6A, DRC2, QTRT1, MORC2, FAM111A, AKR1D1, GNB2, TNRC6C, LHFPL5, ENSG00000259404, VAPA, APLF, ATP5PD, POGLUT2, SLC29A4,
IFT88, DR1, ZNF808, WDR37, CDV3, AC008543.5, YME1L1, HCG27, DRC10, MT-ND4, SRP54, FTH1, PTPRG-AS1, MZB1, ATP5MK, DNAAF10, AC099524.1, DNAJC13, ENSG00000264914, LMAN2, AL020996.1, ENSG00000218537, DEPTOR, MRPL40, OS9,
MST1, TPI1P2, TTC4, TNNT2, BANP, MTMR8, ENSG00000259577, NCOR1, CPNE1, NAV2, CACNA1A, SIX5, SEH1L, HMGN4, ENSG00000249378, ZNF792, ZNF230, CORIN-AS1, PCTP, EPAS1, TRAF4, PLAGL2, ARNT, GHRHR, SNX5,
RRM1, C10orf88, RTN4RL1, CD86, EIF5B, RNU5E-4P, MIR3681HG, THYN1, TIMCC, DCXR, JRKL, LPAR3, SZRD1, RPLP1, DNAJC2, BCO2, GALNT17, AP1M1, AC008738.2, TPP2, CARD19, AC108868.2, TMEM238L, ATP5MJ, MYO18B,
AL590787.1, DNAJC7, AL031848.2, LINC03057, SNHG16, FEN1, EPN1, EFNB1, CNNM4, LMO7, MAN2B1, BDP1, EBI3, MAPKAP1, ENSG00000253633, ENSG00000249679, LIPT2-AS1, CHRNB4, WDFY1, ENSG00000217801, ENSG00000245322, ENSG00000137843, ZNF385B, DUX4L18, CBX5,
NPAS2, GNAI3, RNU5E-1, DCXR-DT, TIPE2, ADAMTS12, AC008406.3, KDM1B, ENSG00000223745, DDX42, SC5D, TCP1, EDRF1, ENSG00000270775, AC106874.1, SNX3, ENSG00000225138, ARHGEF16, ZER1, AC048341.2, GDAP1, NCAM1-AS2, CFAP298, RAD51-AS1, ENSG00000237193,
NOAZFP, HSPA2-AS1, HAPLN1, GUF1, RALGAPA2, NAGA, KLHL27, TAOK1, MT-RNR2, ING2, CCDC42, AIFM2, PLCD3, ARF5, RDH14, PPP2R3C, ENSG00000224465, MROH8, APPL2, PHC1, TATDN1, AC084211.1, HOXB8, GAS7, AC012313.7,
TBC1D12, Z98752.4, FAF1, PPCDC, ENSG00000253395, FBLL1, TSACC, GRIK1, BTBD1, GABRE, ATP5F1B, DHX37, EDF1, SDC2, NET1, TAF1C, VIPAS39, FHAD1, ZBED6, ENSG00000255045, C9orf78, TAOK2, AASDHPPT, ENSG00000231715, FCHO2,
ENSG00000276116, AL138831.2, DFFB, FRA10AC1, TM4SF19-AS1, BAIAP2L2, IL4I1, LONRF3, TAF13, TBP, ENSG00000262001, FAM228B, TEX38, ADIPOR2, MEMO1P4, ZBTB45, OAS1, LIPT1, TMEM131L, CDC34, ENSG00000268364, FXR1, GMPR2, TYMS, DNAJC9-AS1,
RAB30, HEPH, COL4A2, PIAS2, ZNF621, ENSG00000239332, MIR3124, JUNB, YPEL5, IFRD2, AL158152.2, ENSG00000267147, P4HB, RGS5, MROH2B, FGF8, COMMD4, CPSF1, OSER1, ISG20, BFAR, TENT2, SDHC, RHNO1, SOCS4,
TCIM, SUPT20H, SPATA6, TRAV8-4, ZMYM2, PTPRM, KIF17, MRPL14, PLEKHM3, RPS6KA5, ABCA7, ASCC2, AC010504.1, TRIM14, KXD1, LOC105369728, KIF2A, AC009509.2, DSCAM, RTN4R, EPS8, ENSG00000159239, CCDC86, SUPT5H, MIR3165,
HCFC1, MRTFA, AP4E1, COX6B1, RAB21, ALKBH4, PIM1, SPATA12, INTS6L-AS1, AP006547.1, AL162258.2, CPPED1, CKS2, CBR3, RIC8A, STX3, TRIM6, FBXO2, AQR, OCA2, AC106028.2, ENSG00000207922, CD274, STK11IP, ARL2-SNX15,
FAM20B, C14orf93, KIDINS220, AC019254.1, AC018680.1, DET1, AC064801.1, AIP, VPS45, LINC01890, CYB5D2, RBM12, TERC, LAMTOR5, SPRTN, ENSG00000254427, DDI2, GRHPR, BEGAIN, GNAI2, AC009812.1, ZFP14, MIR4650-2, DLGAP1-AS6, RPL3,
ENSG00000283196, JOSD2, INSM2, GLOD4, EMC3, TGFBI, ENSG00000278144, MATN1-AS1, RAB2B, LRSAM1, AFAP1L2, LONRF1, LOC107985535, LOC105371734, PIM3, SIGLEC6, ROR2, ITGB1BP1, AL139288.1, TPX2, OGFRL1, MINPP1, IL17RC, HCG25, MTERF2,
TANK, ENSG00000228737, CLCN5, PGS1, NRL, PRKG1-AS1, HAND2, ZNF56P, STYK1, ZFYVE16, KLLN, TUFT1, RO60, KALRN, BZW1, ENSG00000241211, ENSG00000265818, AC121338.2, ATP11A, TP53TG5, TMEM205, SLK, TAOK3, RPL38, ENSG00000278013,
TJP3, TXLNG, SLTM, WDR45B, BMP8B, NMT1, RBM17, IRF3, WTIP, NKAIN2, FAM135A, TMEM184C, CEP192, KANSL1L, RAB33B, EXO5, ENSG00000261485, ZMAT2, LSM5, ENSG00000223804, NKIRAS1, ARNT2, MIR1273C, RTN2, WDR74,
SCUBE3, SLC35E2B, CCDC142, MAT2B, AP002893.1, ADM, ACADVL, PLXDC1, AL162591.2, TSC2, INTS3, AC104823.1, LINC03009, ZNF684, AC093503.1, AC108482.1, NOSIP, RNA5SP92, AMER1, ENSG00000249898, HADHA, MCL1, FBXL2, USO1, STT3A-AS1,
VPS35L, ENSG00000270149, TRUB2, ATAD5, SBK3, PDGFB, TNS1, SCAMP1, VGLL3, SUPV3L1, SLC35F3, ULK4, PAF1, USP54, ENSG00000261832, METTL13, RUVBL1, MIR7974, ARHGAP11B-DT, AC005614.1, ENSG00000237499, AC004528.1, AP001318.1, ZBTB11, ENSG00000263809,
ENSG00000064489, IMPDH1, LINC00941, KPNA5, MIR4513, HAVCR2, PPA2, H2BC10, ENSG00000261045, CSRNP3, HJV, LOC124900316, NDUFB5, GTF2IRD1, MICOS10, MCAM, CTNNA1-AS1, ENO1-AS1, RNU5A-8P, RPIA, UBAC2-AS1, CACNG7, RMC1, PFKFB3-AS1, RN7SKP276,
COA6, FBLN2, SLC30A10, DPYD, POP5, METTL17, ENSG00000258380, POMGNT2, TMEM200A, KRIT1, NOP9, ENSG00000206417, CIRBP, S100A14, LAMA5-AS1, ZNF407, NDRG2, THNSL1, JAK2, MED6, ENSG00000164393, TAB3, ZNF724, ENSG00000224579, NDUFS1,
ISLR2, NOL3, PRO1804, CARMIL3, ARHGDIA, ENSG00000237945, MIR7-3HG, LOC124900285, ENSG00000279691, HEATR5A-DT, C1GALT1C1L, AC005332.1, AC073283.2, TBX15, MICAL3, MARS1, MIR3181, PBX3, CCDC107, ENSG00000279758, ADGRL2, MANEAL, SQOR, SRPK1, ENSG00000231547,
H2BC12, TCF25, PUS1, NR6A1, VPS33B, MRPS15, UBE2R2, RN7SL41P, AC090607.5, CHAT, ENSG00000279340, ZNF250, ENSG00000226803, SLC4A1AP, FGD5-AS1, TRIB2, MPPE1, ZNF160, ANPEP, PLEKHG5, FLNC-AS1, IRF2BP1, H2AC4, AL138995.1, AL136309.4,
ENSG00000197536, ENSG00000260924, ENSG00000176124, RABGAP1L, CRX, PSMD8, MIR4289, AL807740.1, ENSG00000255513, LIMCH1, ENSG00000268061, NCK2, ENSG00000259532, RAD51B, CFB, METTL21A, HNRNPC, ZNF217, ELP1, HELB, ARPC3, LINC00028, LOC105370061, SKIC2, CA12,
SNORD35A, AF213884.3, ATP6V1G2, KLHDC9, USP46-DT, SYT8, ATP6V0D1-DT, LOC101927588, ENSG00000272721, IL18R1, POLR2C, ENSG00000283143, NSUN4, MBL1P, AC004771.4, GNA13, AK2, CHMP1B, AEBP2, TASOR2, SLC33A1, DYNC1LI1, USP4, POLR2J3-UPK3BL2, HELZ,
HPS4, LINC02608, DGCR6L, VANGL2, AP001412.1, CCSAP, NOVA1-DT, C19orf47, AC026785.3, NTAN1, NARS1, STX12, SCN3B, CBLN3, E2F7, FGD1, PRKAB2, ZNF592, DZIP1L, TM7SF3, FOXK1, GARIN5A, CSGALNACT2, FBXW5, AP003680.1,
DALRD3, HDX, CRTAM, AP5M1, SLC9A3-OT1, INPP5J, AL133346.1, KCTD17, AL590302.1, SLCO2B1, TRPV2, AC098614.1, AGPAT3, RN7SKP114, LOC102546299, COA5, MARS2, MARCHF5, LFNG, SLX4IP, BEST3, TMEM117, TAF6L, TIMM17A, PFN2,
AC087289.5, CDHR3, ADSS1, POPDC2, MRPS6, ERLIN1, MT-TV, ENSG00000227838, LINC00886, IL32, SNX16, ENSG00000280530, RNASEL, ZNF668, SMAD6, MT-TL1, TRIQK, PEX1, FBXO45, SERPINA1, MAN2C1, ZBED5-AS1, ENSG00000258674, MIR4505, SNCA,
AC027031.2, CTNNA2, KLHDC10, CHD9, TRIP12, SMIM10L2A, MED10, INTS2, MIR1250, ZNF581, ZNF791, GPR162, SMTN, UTS2B, CIRBP-AS1, MCM3AP-AS1, WNT7A, SEPTIN1, TPGS2, PPP1R21, SPINT2, ZC3H10, ENSG00000258677, RAB18, FAM21EP,
ENSG00000239445, BAZ2B, TMED8, PIK3AP1, SEC61A1, RUVBL1-AS1, PPOX, CDKN1A, KIAA1671, MTHFSD, RPF2, FAM135A-AS1, RYR3-DT, PHF23, POLDIP2, LIMK2, LYPD5, NDUFS7, SLC9D1, AC132872.1, MT-TF, MIRLET7I, KLF4, NKTR, TRPC4,
TXNDC11, CITED4, H2AZ1, CFAP276, NDUFB8, PSMA6, PIP5KL1, BACH2, AC246785.3, AC005523.1, ZNF667-AS1, LMAN1L, SACS, RPS20P29, ENSG00000231770, IPO9-AS1, NDUFS5, ANXA6, SSR3, FCRL3-AS1, APBB2, LINC00473, H3P41, SPECC1L, CEP120,
COL6A4P1, SNX18, MRPL50, FUS, AC020765.2, LINC01145, RBMS3-AS2, NRN1L, SOX13, PON2, C2orf42, CD22, ACP7, FHL3, LOC124905119, RPL41, RPL30P3, TNFRSF10B, PPP1CA, VPS50, ACTN1, ZBED5, PDZD8, PHGR1, ENSG00000213160

Factor: ZBTB17 (zinc finger and BTB domain containing 17)
